16166251-table1
Homo sapiens, Enrichr library GeneSigDB

Study: PMID:16166251
Set type: gene signatures transcribed from tables of published papers
Resource: https://pubmed.ncbi.nlm.nih.gov/22110038/

Genes (30):
DUSP1 EGR3 HGF PDE4A RGS1 IL1B HOOK1 AC073072.5 ATF3 CXCL8 EGR1 AC093677.1 F3 CXCL3 PEG10 KCNJ2 CA1 IL1A NR4A2 GADD45B ZFP36 DUSP2 TNF ARL4C JUN
FOS PTGS2 TNFAIP3 GPR183 BIRC3
